Retinopathy, CTCAE
Homo sapiens, DisGeNET, all sources

UMLS: C1962966
Class: Finding

Score 0.3 or more (1):
TREX1

Score 0.1 to 0.3 (107):
- AGXT (alanine--glyoxylate aminotransferase)
- ALDH3A2 (aldehyde dehydrogenase 3 family member A2)
- APOE (apolipoprotein E)
- FAS (Fas cell surface death receptor)
- ABCC6 (ATP binding cassette subfamily C member 6)
- BLK (BLK proto-oncogene, Src family tyrosine kinase)
- BRAF (B-Raf proto-oncogene, serine/threonine kinase)
- C4A (complement C4A (Chido/Rodgers blood group))
- CDH3 (cadherin 3)
- CDK4 (cyclin dependent kinase 4)
- CDKN2A (cyclin dependent kinase inhibitor 2A)
- CDKN2B (cyclin dependent kinase inhibitor 2B)
- CEL (carboxyl ester lipase)
- CCR1 (C-C motif chemokine receptor 1)
- COL2A1 (collagen type II alpha 1 chain)
- COL11A1 (collagen type XI alpha 1 chain)
- CTLA4 (cytotoxic T-lymphocyte associated protein 4)
- CTNS (cystinosin, lysosomal cystine transporter)
- ERCC2 (ERCC excision repair 2, TFIIH core complex helicase subunit)
- ERCC3 (ERCC excision repair 3, TFIIH core complex helicase subunit)
- ERCC4 (ERCC excision repair 4, endonuclease catalytic subunit)
- ERCC5 (ERCC excision repair 5, endonuclease)
- FGFR1 (fibroblast growth factor receptor 1)
- GCK (glucokinase)
- HADHA (hydroxyacyl-CoA dehydrogenase trifunctional multienzyme complex subunit alpha)
- HBB (hemoglobin subunit beta)
- HFE (homeostatic iron regulator)
- HLA-B (major histocompatibility complex, class I, B)
- HLA-DPA1 (major histocompatibility complex, class II, DP alpha 1)
- HLA-DPB1 (major histocompatibility complex, class II, DP beta 1)
- HNF4A (hepatocyte nuclear factor 4 alpha)
- IDUA (alpha-L-iduronidase)
- IL10 (interleukin 10)
- IL12A (interleukin 12A)
- IL12B (interleukin 12B)
- INS (insulin)
- PDX1 (pancreatic and duodenal homeobox 1)
- KCNJ11 (potassium inwardly rectifying channel subfamily J member 11)
- KIF11 (kinesin family member 11)
- KRAS (KRas proto-oncogene, GTPase)
- LETM1 (leucine zipper and EF-hand containing transmembrane protein 1)
- MC1R (melanocortin 1 receptor)
- MEFV (MEFV innate immunity regulator, pyrin)
- MGMT (O-6-methylguanine-DNA methyltransferase)
- MITF (melanocyte inducing transcription factor)
- MT-ATP6 (mitochondrially encoded ATP synthase 6)
- MTTP (microsomal triglyceride transfer protein)
- MT-TE (mitochondrially encoded tRNA glutamic acid)
- MT-TK (mitochondrially encoded tRNA lysine)
- MT-TL1 (mitochondrially encoded tRNA leucine 1 (UUA/G))
- MYO5A (myosin VA)
- NDUFB8 (NADH:ubiquinone oxidoreductase subunit B8)
- NDUFS2 (NADH:ubiquinone oxidoreductase core subunit S2)
- NEU1 (neuraminidase 1)
- NEUROD1 (neuronal differentiation 1)
- PAX4 (paired box 4)
- ENPP1 (ectonucleotide pyrophosphatase/phosphodiesterase 1)
- PEX7 (peroxisomal biogenesis factor 7)
- PHYH (phytanoyl-CoA 2-hydroxylase)
- PLOD1 (procollagen-lysine,2-oxoglutarate 5-dioxygenase 1)
- PROS1 (protein S)
- PRTN3 (proteinase 3)
- PTCH1 (patched 1)
- STAT3 (signal transducer and activator of transcription 3)
- STAT4 (signal transducer and activator of transcription 4)
- ABCC8 (ATP binding cassette subfamily C member 8)
- SURF1 (SURF1 cytochrome c oxidase assembly factor)
- HNF1A (HNF1 homeobox A)
- MLX (MAX dimerization protein MLX)
- TERT (telomerase reverse transcriptase)
- TLR4 (toll like receptor 4)
- TULP1 (TUB like protein 1)
- NSD2 (nuclear receptor binding SET domain protein 2)
- NELFA (negative elongation factor complex member A)
- KLRC4 (killer cell lectin like receptor C4)
- BAP1 (BRCA1 associated deubiquitinase 1)
- KLF11 (KLF transcription factor 11)
- DPM1 (dolichyl-phosphate mannosyltransferase subunit 1, catalytic)
- AP5Z1 (adaptor related protein complex 5 subunit zeta 1)
- SCO2 (synthesis of cytochrome C oxidase 2)
- MAPRE2 (microtubule associated protein RP/EB family member 2)
- TRIM32 (tripartite motif containing 32)
- TXN2 (thioredoxin 2)
- POT1 (protection of telomeres 1)
- NDUFAF3 (NADH:ubiquinone oxidoreductase complex assembly factor 3)
- MMACHC (metabolism of cobalamin associated C)
- APPL1 (adaptor protein, phosphotyrosine interacting with PH domain and leucine zipper 1)
- PTPN22 (protein tyrosine phosphatase non-receptor type 22)
- TINF2 (TERF1 interacting nuclear factor 2)
- NDUFAF1 (NADH:ubiquinone oxidoreductase complex assembly factor 1)
- SAR1B (secretion associated Ras related GTPase 1B)
- ERAP1 (endoplasmic reticulum aminopeptidase 1)
- TERF2IP (TERF2 interacting protein)
- KLHL7 (kelch like family member 7)
- MCOLN1 (mucolipin TRP cation channel 1)
- NOD2 (nucleotide binding oligomerization domain containing 2)
- ACD (ACD shelterin complex subunit and telomerase recruitment factor)
- GNPTAB (N-acetylglucosamine-1-phosphate transferase subunits alpha and beta)
- PANK2 (pantothenate kinase 2)
- TMEM107 (transmembrane protein 107)
- C1QTNF5 (C1q and TNF related 5)
- IL23R (interleukin 23 receptor)
- ASXL1 (ASXL transcriptional regulator 1)
- TUBB (tubulin beta class I)
- MFSD8 (major facilitator superfamily domain containing 8)
- UBAC2 (UBA domain containing 2)
- IL12A-AS1 (IL12A antisense RNA 1)
